Organism: Drosophila melanogaster
Source: GTRD 18.06
Method: at least one ChIP-seq meta-cluster of the factor in the promoter, -1000 to +100 bp from the transcription start site

Bound genes (156):
CG2811, Nop17l, CG30457, CG18622, cue, lolal, Act5C, aop, Dhc64C, spz, pes, CG15747, CG13501, Pdrg1, PNPase, Chchd2, CG18480, SsRbeta, Pgm1, numb, RpS15Aa, lncRNA:CR45531, mRpL41, elav, mip130,
asRNA:CR44996, Setd3, CG4586, l(1)G0320, CG34288, Cnx99A, pum, wech, Pal1, CG12929, Myo61F, Ssl1, insb, Jheh1, sax, TRAM, CG9008, p38a, ABCB7, eIF2Bbeta, orion, lncRNA:CR45668, Mtap, lncRNA:CR44742, CG34376,
Oscillin, CG15097, snoRNA:Or-aca5, Pgk, CG4496, CG1635, lncRNA:CR44810, moody, Ank2, CenG1A, Asator, Gprk2, CG5381, CG2017, for, Sesn, ced-6, CG3638, CG8079, snoRNA:Or-CD11c, Uhg4, Nrx-1, CG6178, snoRNA:Me28S-G3255a, CG3698,
CG32115, Ptpmeg2, org-1, RpS28b, CG8036, CG6550, cu, eIF1, Ugalt, lncRNA:CR45196, snoRNA:Psi28S-2949, LeuRS-m, Chro, p, asRNA:CR44512, CG5757, Orp8, MFS18, RpS5a, CG12499, prage, Psa, CG3552, CG8188, CG1607,
CG31886, Spn, CG14100, RpL28, Ndae1, Mcad, PIG-F, ND-ASHI, lncRNA:CR45595, par-6, mars, Obp99b, snoRNA:Or-CD11b, RasGAP1, Rok, Paf-AHalpha, Cyp317a1, Hsp27, Lon, CG11655, RpS19a, FBgn0028336, snoRNA:Or-CD11a, p38b, Hpf1,
asRNA:CR46005, CG13926, tzn, Snx21, Got2, Pomp, CG6574, Fmo-2, Mondo, snoRNA:Me28S-A982a, lncRNA:CR31044, sp3, mRpS23, CG4995, CG33230, Boot, aph-1, CG15082, PGRP-LB, RpL31, l(3)neo38, CG13921, CG5098, CG3437, cpo,
CG2145, Atf3, jp, lncRNA:CR44676, CG31075, lncRNA:CR44587

Factor: CG10274 (uncharacterized protein)
